Organism: Xenopus tropicalis
Source: Alliance of Genome Resources disease annotations
Evidence codes: IEA electronic annotation

Associated genes (2):
- ghr (growth hormone receptor): implicated via orthology, IEA based on GHR (Hsa), Ghr (Mmu) | marker via orthology, IEA based on GHR (Hsa)
- igf1 (insulin like growth factor 1): marker via orthology, IEA based on IGF1 (Hsa)

Disease: Laron syndrome
A syndrome characterized by marked short stature with normal or high serum growth hormone and low serum insulin-like growth factor-1 levels that has material basis in homozygous or compound heterozygous mutation in GHR on chromosome 5p13-p12.
Identifier: DOID:9521
Synonyms: GROWTH HORMONE INSENSITIVITY SYNDROME; growth hormone receptor defect; Growth Hormone Receptor Deficiency; Laron Dwarfism; Laron Type Dwarfism I; Laron-type isolated somatotropin defect
Parent terms: is a autosomal recessive disease; is a syndrome; is a Dwarfism
